Organism: Homo sapiens
Source: Human Phenotype Ontology gene annotations

Genes with this phenotype in their diseases (1):
- ALPL (alkaline phosphatase, biomineralization associated): infantile hypophosphatasia (OMIM:241500); childhood hypophosphatasia (OMIM:241510, 1/1)

Phenotype: Bowdler spurs
Transverse long bone midshaft spurs or osteochondral projections typically occuring in the fibulae and less commonly in the forearms.
Identifier: HP:6000873
Parent terms: is a Abnormal long bone morphology
